Set: H3K27ac_CH12.LX_mm9_1 (part 3 of 3)
Species: Mus musculus (genes given as human orthologs)
Database: Harmonizome dataset ENCODE Histone Modification Site Profiles
Set type: histone modification site profile
Association: gene-histone modification site profile associations by modification of histone near gene in cell line
Measurement: histone DNA-binding by ChIP-seq

Genes, continued:
REX1BD, REXO1, REXO2, REXO4, RFC1, RFC2, RFC4, RFC5, RFESD, RFFL, RFNG, RFT1, RFWD3, RFX1, RFX3, RFX5, RFX7, RFXANK, RFXAP, RGL2, RGMB, RGP1, RGS13, RGS14, RGS19,
RHBDD1, RHBDD2, RHBDD3, RHBDF1, RHBDL3, RHEB, RHEBL1, RHNO1, RHOA, RHOB, RHOBTB2, RHOBTB3, RHOD, RHOF, RHOG, RHOH, RHOQ, RHOT1, RHOT2, RIBC1, RIC1, RIC8A, RIC8B, RICTOR, RIDA,
RIGI, RILPL2, RIMOC1, RIN1, RIN3, RING1, RINL, RINT1, RIOK1, RIOK2, RIOK3, RIOX1, RIOX2, RIPK1, RIPK2, RIPOR2, RIPPLY3, RIT1, RITA1, RLBP1, RLIM, RMC1, RMDN1, RMI1, RMI2,
RMND1, RMND5A, RMND5B, RMP64, RMRP, RNASE2, RNASE4, RNASE6, RNASEH2A, RNASEH2B, RNASEH2C, RNASEK, RNF10, RNF103, RNF11, RNF111, RNF114, RNF115, RNF121, RNF123, RNF126, RNF13, RNF135, RNF138, RNF139,
RNF14, RNF141, RNF145, RNF146, RNF149, RNF166, RNF167, RNF168, RNF169, RNF170, RNF181, RNF183, RNF185, RNF19A, RNF19B, RNF2, RNF20, RNF214, RNF216, RNF24, RNF25, RNF31, RNF34, RNF38, RNF4,
RNF41, RNF43, RNF44, RNF5, RNF6, RNF7, RNF8, RNFT1, RNFT2, RNH1, RNLS, RNMT, RNPC3, RNPEP, RNPS1, RNU11, RNU12, RO60, ROCK1, ROCK2, ROGDI, ROM1, ROMO1, ROPN1L, RP2,
RP9, RPA1, RPA2, RPA3, RPAIN, RPAP1, RPAP2, RPE, RPF1, RPF2, RPGR, RPL10, RPL10A, RPL12, RPL13, RPL14, RPL15, RPL17, RPL18, RPL18A, RPL19, RPL21, RPL22, RPL22L1, RPL23,
RPL24, RPL26, RPL27, RPL27A, RPL28, RPL29, RPL3, RPL30, RPL31, RPL32, RPL34, RPL35A, RPL36A, RPL36AL, RPL37, RPL37A, RPL38, RPL39, RPL39L, RPL4, RPL41, RPL5, RPL6, RPL7, RPL7A,
RPL7L1, RPL8, RPL9, RPLP0, RPLP1, RPLP2, RPN1, RPN2, RPP14, RPP21, RPP38, RPRD1B, RPRD2, RPS10, RPS11, RPS12, RPS13, RPS14, RPS15, RPS15A, RPS16, RPS17, RPS18, RPS19, RPS2,
RPS20, RPS21, RPS23, RPS24, RPS25, RPS26, RPS27, RPS27A, RPS27L, RPS28, RPS29, RPS3A, RPS4X, RPS5, RPS6, RPS6KA3, RPS6KA5, RPS6KB1, RPS6KB2, RPS7, RPS8, RPS9, RPSA, RPUSD2, RPUSD3,
RRAD, RRAGA, RRAGC, RRAS, RRBP1, RREB1, RRM1, RRM2, RRM2B, RRN3, RRP1, RRP12, RRP15, RRP1B, RRP36, RRP7A, RRP8, RRP9, RSAD1, RSBN1, RSBN1L, RSF1, RSL1D1, RSL24D1, RSPH3,
RSPRY1, RSRC1, RSRC2, RTCB, RTEL1, RTF1, RTF2, RTN3, RTN4, RTN4IP1, RUBCN, RUFY1, RUFY2, RUMY1, RUNDC1, RUNDC3A, RUNX2, RUNX3, RUVBL2, RWDD1, RWDD2A, RWDD2B, RWDD3, RWDD4, RXRB,
RXYLT1, RYBP, S100A10, S100A11, S100PBP, SAAL1, SAC3D1, SACK1D, SACM1L, SAE1, SAFB, SAFB2, SAMD1, SAMD10, SAMD4B, SAMHD1, SAMM50, SAMSN1, SAMTOR, SAP130, SAP18, SAP30, SAPCD1, SAPCD2, SARAF,
SARS1, SARS2, SART1, SART3, SASH3, SASS6, SAT1, SATB2, SAV1, SAXO2, SAYSD1, SBDS, SBNO1, SCAF1, SCAF11, SCAF4, SCAF8, SCAMP2, SCAMP4, SCAND1, SCARB2, SCARNA13, SCARNA17, SCARNA2, SCARNA9,
SCD, SCD5, SCFD1, SCLT1, SCLY, SCML4, SCNM1, SCO1, SCO2, SCP2, SCPEP1, SCRIB, SCRN3, SCT, SCYL1, SDAD1, SDC4, SDCCAG8, SDE2, SDF2, SDF4, SDHA, SDHAF1, SDHAF2, SDHD,
SDR39U1, SEC11A, SEC14L1, SEC16A, SEC22C, SEC23A, SEC23B, SEC24A, SEC24B, SEC24C, SEC24D, SEC31A, SEC61A1, SEC61A2, SEC61B, SEC61G, SEC62, SEC63, SECISBP2, SEH1L, SEL1L, SELENOF, SELENOH, SELENOK, SELENOO,
SELENOS, SELENOT, SELENOW, SELPLG, SEM1, SEMA3B, SEMA4C, SENP1, SENP3, SENP6, SENP7, SENP8, SEPHS1, SEPHS2, SEPSECS, SEPTIN1, SEPTIN10, SEPTIN11, SEPTIN2, SEPTIN6, SEPTIN7, SERAC1, SERBP1, SERHL, SERINC1,
SERINC3, SERINC4, SERP1, SERPINB6, SERPINB8, SERPINI1, SERTAD1, SERTAD2, SERTAD3, SESN1, SESN2, SESN3, SETBP1, SETD1A, SETD1B, SETD2, SETD3, SETD4, SETD5, SETD6, SETD7, SETDB2, SETX, SF1, SF3A1,
SF3A2, SF3A3, SF3B1, SF3B2, SF3B3, SF3B4, SF3B5, SF3B6, SFMBT1, SFPQ, SFR1, SFSWAP, SFT2D2, SFT2D3, SFXN1, SGF29, SGK3, SGO1, SGPL1, SGPP1, SGSM2, SGTB, SH2B1, SH2B2, SH2B3,
SH2D2A, SH2D3C, SH2D7, SH3BGRL3, SH3BP1, SH3BP2, SH3BP5, SH3BP5L, SH3GL1, SH3GLB1, SH3KBP1, SH3RF1, SHARPIN, SHB, SHC1, SHISA8, SHKBP1, SHLD1, SHLD2, SHMT1, SHMT2, SHOC2, SHOX2, SHPRH, SHQ1,
SHTN1, SIAH1, SIAH2, SIDT2, SIGLEC10, SIGMAR1, SIK1, SIK2, SIK3, SIKE1, SIL1, SIMC1, SIN3A, SINHCAF, SIPA1, SIPA1L1, SIRPA, SIRT1, SIRT2, SIRT3, SIRT4, SIRT6, SIRT7, SIVA1, SIX1,
SIX5, SKA1, SKA2, SKA3, SKAP2, SKI, SKIC2, SKIC3, SKIDA1, SKIL, SKP1, SLAIN1, SLAIN2, SLAMF6, SLAMF9, SLBP, SLC10A7, SLC11A1, SLC12A2, SLC12A6, SLC15A3, SLC15A4, SLC16A1, SLC16A14, SLC16A6,
SLC17A5, SLC17A9, SLC18A1, SLC19A2, SLC1A3, SLC1A4, SLC20A1, SLC20A2, SLC22A15, SLC22A5, SLC25A1, SLC25A10, SLC25A11, SLC25A12, SLC25A17, SLC25A22, SLC25A23, SLC25A25, SLC25A28, SLC25A3, SLC25A32, SLC25A33, SLC25A34, SLC25A36, SLC25A38,
SLC25A39, SLC25A4, SLC25A40, SLC25A42, SLC25A43, SLC25A45, SLC25A46, SLC25A5, SLC25A51, SLC25A53, SLC29A2, SLC29A3, SLC2A1, SLC2A5, SLC2A6, SLC30A1, SLC30A5, SLC30A7, SLC31A1, SLC33A1, SLC33A2, SLC35A1, SLC35A2, SLC35A4, SLC35A5,
SLC35B1, SLC35B2, SLC35B3, SLC35B4, SLC35C1, SLC35D1, SLC35D4, SLC35E1, SLC35E2A, SLC35F5, SLC35G1, SLC35H1, SLC36A4, SLC37A1, SLC37A2, SLC37A4, SLC38A1, SLC38A10, SLC38A12, SLC38A2, SLC38A6, SLC38A7, SLC39A1, SLC39A10, SLC39A13,
SLC39A4, SLC39A6, SLC39A7, SLC39A9, SLC3A2, SLC41A1, SLC43A2, SLC44A2, SLC46A3, SLC48A1, SLC49A4, SLC4A2, SLC4A7, SLC4A8, SLC50A1, SLC52A2, SLC5A6, SLC61A1, SLC66A3, SLC6A5, SLC6A6, SLC6A9, SLC71A1, SLC71A2, SLC75A1,
SLC7A1, SLC7A3, SLC7A5, SLC7A6, SLC7A6OS, SLC7A7, SLC9A7, SLC9A8, SLC9D1, SLCO5A1, SLF1, SLF2, SLFN12, SLFN13, SLIRP, SLK, SLMAP, SLTM, SLU7, SLX1B, SLX4IP, SLX9, SMAD2, SMAD4, SMAD5,
SMAD7, SMAP1, SMAP2, SMARCA2, SMARCA4, SMARCA5, SMARCAD1, SMARCAL1, SMARCB1, SMARCC1, SMARCC2, SMARCD2, SMARCE1, SMC1A, SMC2, SMC3, SMC4, SMC6, SMCHD1, SMCR8, SMDT1, SMG1, SMG5, SMG6, SMG7,
SMG9, SMIM13, SMIM15, SMIM19, SMIM20, SMIM3, SMIM7, SMNDC1, SMPD3, SMPDL3B, SMS, SMU1, SMURF2, SMYD2, SMYD3, SMYD4, SMYD5, SNAI1, SNAP29, SNAP47, SNAPC4, SNAPC5, SNAPIN, SND1, SNF8,
SNHG1, SNHG10, SNHG12, SNHG3, SNHG4, SNHG5, SNHG6, SNHG7, SNHG8, SNHG9, SNIP1, SNORA16A, SNORA17A, SNORA21, SNORA24, SNORA26, SNORA33, SNORA3A, SNORA41, SNORA44, SNORA52, SNORA61, SNORA62, SNORA64, SNORA65,
SNORA68, SNORA69, SNORA70, SNORA74A, SNORA78, SNORA7A, SNORA81, SNORD100, SNORD104, SNORD110, SNORD12, SNORD15A, SNORD15B, SNORD17, SNORD19, SNORD1B, SNORD1C, SNORD2, SNORD22, SNORD32A, SNORD33, SNORD34, SNORD35A, SNORD37, SNORD38A,
SNORD42A, SNORD43, SNORD45B, SNORD45C, SNORD47, SNORD49A, SNORD49B, SNORD4A, SNORD52, SNORD53, SNORD55, SNORD58B, SNORD61, SNORD65, SNORD68, SNORD69, SNORD72, SNORD73B, SNORD83B, SNORD87, SNORD93, SNORD95, SNORD96A, SNORD99, SNRNP200,
SNRNP27, SNRNP35, SNRNP40, SNRNP48, SNRNP70, SNRPA, SNRPA1, SNRPB, SNRPD1, SNRPD3, SNRPE, SNRPF, SNRPG, SNU13, SNUPN, SNW1, SNX1, SNX11, SNX12, SNX13, SNX14, SNX15, SNX17, SNX19, SNX2,
SNX20, SNX27, SNX3, SNX30, SNX4, SNX5, SNX6, SNX9, SOAT2, SOCS1, SOCS3, SOCS4, SOCS7, SOD1, SOD2, SON, SOS1, SOS2, SOWAHC, SP1, SP110, SP140, SP2, SP3, SP4,
SP9, SPACA9, SPAG1, SPAG5, SPAG7, SPAG9, SPART, SPAST, SPATA1, SPATA2, SPATA24, SPATS2, SPC24, SPC25, SPCS1, SPCS2, SPCS3, SPDL1, SPECC1L, SPEN, SPG21, SPG7, SPHK2, SPI1, SPIB,
SPICE1, SPIN1, SPIN4, SPINK5, SPIRE2, SPNS1, SPOP, SPOPL, SPPL2A, SPPL3, SPR, SPRED1, SPRED2, SPRED3, SPRING1, SPRTN, SPSB2, SPTAN1, SPTY2D1, SQLE, SQSTM1, SRBD1, SRD5A1, SRD5A3, SREBF1,
SREBF2, SREK1IP1, SRF, SRGAP2, SRGAP3, SRGN, SRM, SRP19, SRP68, SRP72, SRP9, SRPK2, SRPK3, SRPRA, SRPRB, SRR, SRRM1, SRRM2, SRRT, SRSF1, SRSF10, SRSF11, SRSF2, SRSF3, SRSF4,
SRSF5, SRSF6, SRSF7, SRSF9, SS18, SS18L1, SS18L2, SSB, SSBP1, SSBP3, SSBP4, SSH1, SSH2, SSMEM1, SSNA1, SSR1, SSR2, SSR3, SSR4, SSRP1, SSU72, ST13, ST3GAL2, ST3GAL5, ST6GALNAC4,
ST7, ST7L, ST8SIA4, ST8SIA6, STAG1, STAG2, STAM, STAM2, STAMBPL1, STAP1, STARD3, STARD3NL, STARD4, STARD5, STARD6, STARD7, STAT1, STAT3, STAT6, STAU1, STEEP1, STIL, STIM1, STIM2, STING1,
STIP1, STK10, STK11, STK17B, STK24, STK25, STK32A, STK35, STK36, STK38, STK38L, STK4, STK40, STKLD1, STOML1, STRADA, STRAP, STRIP1, STRN, STRN3, STRN4, STT3A, STT3B, STX11, STX12,
STX16, STX4, STX5, STX6, STX7, STXBP2, STXBP3, STXBP4, STXBP5, STYXL1, SUB1, SUCLG1, SUCO, SUDS3, SUFU, SUGCT, SUGP1, SUGP2, SUGT1, SUMF1, SUMO1, SUMO2, SUMO3, SUN2, SUOX,
SUPT16H, SUPT3H, SUPT4H1, SUPT5H, SUPT6H, SUPV3L1, SURF1, SURF2, SURF4, SURF6, SUSD6, SUV39H1, SUV39H2, SUZ12, SWAP70, SWSAP1, SWT1, SYCE1L, SYF2, SYK, SYN3, SYNCRIP, SYNE3, SYNGR2, SYNGR4,
SYNJ1, SYNJ2BP, SYNPO, SYNRG, SYPL1, SYS1, SYTL1, SZRD1, SZT2, TAB1, TAB2, TACC1, TACC3, TACO1, TADA1, TADA3, TAF1, TAF11, TAF12, TAF15, TAF1B, TAF1D, TAF4, TAF4B, TAF5,
TAF5L, TAF6, TAF7, TAF8, TAF9, TAFAZZIN, TAGLN2, TANGO6, TANK, TAOK1, TAOK2, TAP1, TAP2, TAPBP, TAPBPL, TAPT1, TARBP1, TARBP2, TARDBP, TARS1, TARS2, TARS3, TAS1R1, TASL, TASOR,
TASP1, TATDN1, TATDN2, TATDN3, TAX1BP1, TAX1BP3, TBC1D1, TBC1D10B, TBC1D10C, TBC1D17, TBC1D22A, TBC1D23, TBC1D25, TBC1D31, TBC1D32, TBC1D5, TBC1D9, TBCB, TBCC, TBCCD1, TBCE, TBCK, TBK1, TBL1X, TBL1XR1,
TBL2, TBL3, TBP, TBPL1, TBX6, TCAIM, TCEA1, TCEANC, TCEANC2, TCERG1, TCF12, TCF25, TCF4, TCHP, TCIRG1, TCOF1, TCP1, TCP11L1, TCTA, TCTN1, TDG, TDP1, TDP2, TDRD3, TEC,
TECR, TEDC1, TEDC2, TEFM, TEKTIP1, TENT2, TENT4A, TENT4B, TENT5A, TENT5C, TEP1, TEPSIN, TERC, TERF1, TERF2, TERF2IP, TESK1, TESK2, TESPA1, TET2, TET3, TEX13B, TEX14, TEX22, TEX261,
TEX30, TEX35, TEX9, TFAM, TFAP4, TFB1M, TFB2M, TFCP2, TFDP1, TFE3, TFEB, TFG, TFIP11, TFPT, TFRC, TGFB1, TGFBR2, TGFBR3L, TGFBRAP1, TGOLN2, TGS1, THADA, THAP1, THAP11, THAP12,
THAP2, THAP3, THAP4, THAP6, THAP7, THBS3, THCYTX, THEM4, THEMIS2, THG1L, THOC1, THOC2, THOC3, THOC5, THOC6, THOC7, THRAP3, THUMPD2, THUMPD3, THYN1, TIA1, TIAL1, TICAM1, TICAM2, TIGD2,
TIGD5, TIGIT, TIMCC, TIMELESS, TIMM10B, TIMM13, TIMM17A, TIMM17B, TIMM21, TIMM22, TIMM29, TIMM44, TIMM8A, TIMM8B, TIMM9, TIMMDC1, TINF2, TIPARP, TIPE2, TIPIN, TIPRL, TIRAP, TJAP1, TJP2, TK1,
TK2, TKFC, TKT, TLCD1, TLE3, TLE4, TLE5, TLK1, TLK2, TLN1, TLNRD1, TLR2, TLR4, TLR7, TLR9, TM2D1, TM2D2, TM4SF19, TM7SF3, TM9SF1, TM9SF2, TM9SF3, TM9SF4, TMBIM1, TMBIM4,
TMBIM6, TMC6, TMC8, TMCO1, TMCO4, TMCO6, TMED1, TMED10, TMED2, TMED3, TMED5, TMED7, TMED8, TMED9, TMEFF1, TMEM106A, TMEM106B, TMEM107, TMEM109, TMEM11, TMEM116, TMEM120B, TMEM123, TMEM126A, TMEM128,
TMEM129, TMEM131, TMEM131L, TMEM134, TMEM135, TMEM140, TMEM143, TMEM147, TMEM161A, TMEM161B, TMEM164, TMEM165, TMEM167A, TMEM167B, TMEM168, TMEM17, TMEM170A, TMEM170B, TMEM175, TMEM176A, TMEM176B, TMEM179B, TMEM18, TMEM185A, TMEM186,
TMEM192, TMEM198, TMEM198B, TMEM203, TMEM208, TMEM209, TMEM214, TMEM216, TMEM219, TMEM222, TMEM223, TMEM230, TMEM238, TMEM240, TMEM243, TMEM245, TMEM250, TMEM258, TMEM260, TMEM263, TMEM268, TMEM33, TMEM38A, TMEM38B, TMEM42,
TMEM43, TMEM50A, TMEM59, TMEM60, TMEM62, TMEM63B, TMEM64, TMEM65, TMEM67, TMEM68, TMEM69, TMEM70, TMEM71, TMEM79, TMEM80, TMEM82, TMEM87A, TMEM87B, TMEM95, TMEM97, TMEM9B, TMF1, TMOD3, TMPO, TMPPE,
TMSB10, TMSB4X, TMT1A, TMTC4, TMUB2, TMX2, TMX3, TMX4, TNF, TNFAIP1, TNFAIP3, TNFAIP8, TNFRSF13B, TNFRSF14, TNFRSF18, TNFRSF4, TNFRSF8, TNFSF10, TNFSF15, TNFSF8, TNIP2, TNKS2, TNNI2, TNPO1, TNPO2,
TNPO3, TNRC18, TNRC6A, TNRC6B, TNRC6C, TOB1, TOB2, TOE1, TOGARAM1, TOM1, TOMM20, TOMM22, TOMM40, TOMM5, TOMM70, TONSL, TOP1, TOP1MT, TOP2A, TOP2B, TOP3A, TOP3B, TOPBP1, TOPORS, TOR1A,
TOR1AIP1, TOR1AIP2, TOR1B, TOR2A, TOR3A, TOR4A, TOX3, TOX4, TP53, TP53INP1, TP53INP2, TP63, TPD52L2, TPGS1, TPI1, TPK1, TPM4, TPP2, TPR, TPRA1, TPRG1L, TPRKB, TPRN, TPT1, TPX2,
TRA2A, TRA2B, TRABD, TRADD, TRAF2, TRAF3, TRAF3IP2, TRAF3IP3, TRAF5, TRAF7, TRAFD1, TRAIP, TRAM1, TRAP1, TRAPPC10, TRAPPC11, TRAPPC12, TRAPPC13, TRAPPC2, TRAPPC2L, TRAPPC4, TRAPPC5, TRAPPC6A, TRAPPC6B, TRAPPC8,
TRAPPC9, TRDMT1, TREML2, TRIAP1, TRIB2, TRIB3, TRIM11, TRIM14, TRIM23, TRIM24, TRIM25, TRIM26, TRIM27, TRIM28, TRIM32, TRIM33, TRIM35, TRIM37, TRIM39, TRIM41, TRIM44, TRIM46, TRIM5, TRIM56, TRIM6-TRIM34,
TRIM65, TRIM67, TRIM69, TRIM7, TRIP10, TRIP11, TRIP12, TRIP13, TRIP4, TRIR, TRIT1, TRMO, TRMT1, TRMT10A, TRMT10C, TRMT11, TRMT112, TRMT1L, TRMT2A, TRMT2B, TRMT5, TRMT6, TRMT61A, TRMT61B, TRMU,
TRNAU1AP, TRNT1, TROAP, TRPC2, TRPC4AP, TRPM7, TRPT1, TRPV2, TRRAP, TRUB1, TSACC, TSC1, TSC22D2, TSC22D3, TSC22D4, TSEN2, TSEN34, TSFM, TSG101, TSHZ1, TSLIG1, TSLIG2, TSLIG3A, TSLIG3B, TSLIG3C,
TSN, TSNAX, TSNAXIP1, TSPAN13, TSPAN14, TSPAN31, TSPAN32, TSPO, TSPYL1, TSPYL2, TSPYL3, TSPYL4, TSR1, TSR2, TSR3, TSSC4, TSSK6, TST, TSTD2, TTC1, TTC13, TTC14, TTC16, TTC17, TTC19,
TTC21A, TTC23, TTC27, TTC3, TTC32, TTC33, TTC39B, TTC39C, TTC7A, TTC9C, TTF1, TTI2, TTK, TTLL4, TTLL5, TTPAL, TTYH2, TUBA1A, TUBA1B, TUBA1C, TUBA4A, TUBB, TUBB4B, TUBB6, TUBD1,
TUBG1, TUBG2, TUBGCP2, TUBGCP4, TUBGCP5, TUFM, TUG1, TUSC2, TUSC3, TUT1, TUT4, TUT7, TVP23A, TVP23B, TWF1, TWF2, TWNK, TXLNA, TXLNB, TXLNG, TXN, TXN2, TXNDC11, TXNDC12, TXNDC16,
TXNDC5, TXNDC9, TXNIP, TXNL1, TXNL4A, TXNL4B, TXNRD2, TXNRD3, TYMS, TYRO3, TYROBP, TYSND1, TYW1, TYW2, TYW3, TYW5, U2AF1, U2AF1L4, U2AF2, U2SURP, UAP1, UAP1L1, UBA1, UBA2, UBA3,
UBA52, UBA6, UBA7, UBAC1, UBAC2, UBALD1, UBALD2, UBAP1, UBAP2, UBAP2L, UBB, UBC, UBE2B, UBE2C, UBE2D2, UBE2D3, UBE2E3, UBE2G1, UBE2G2, UBE2H, UBE2I, UBE2J1, UBE2J2, UBE2K, UBE2L3,
UBE2M, UBE2N, UBE2O, UBE2Q1, UBE2R2, UBE2S, UBE2V1, UBE2V2, UBE2W, UBE2Z, UBE3A, UBE3C, UBE4A, UBE4B, UBFD1, UBIAD1, UBL3, UBL4A, UBL5, UBL7, UBLCP1, UBN1, UBN2, UBOX5, UBP1,
UBQLN1, UBQLN4, UBR1, UBR2, UBR3, UBR4, UBR5, UBR7, UBTD1, UBTF, UBXN1, UBXN11, UBXN2A, UBXN4, UBXN6, UBXN7, UBXN8, UCHL3, UCHL5, UCK2, UCKL1, UEVLD, UFC1, UFD1, UFL1,
UFM1, UFSP1, UFSP2, UGCG, UGGT1, UGP2, UGT1A6, UHMK1, UHRF1, UHRF2, UIMC1, ULK1, ULK2, ULK3, ULK4, UNC119B, UNC13D, UNC45A, UNC50, UNC93B1, UNG, UNK, UNKL, UPF1, UPF2,
UPF3A, UPF3B, UPRT, UQCC1, UQCC2, UQCC3, UQCC4, UQCC5, UQCC6, UQCR10, UQCR11, UQCRB, UQCRC2, UQCRFS1, UQCRH, UQCRQ, URGCP, URI1, URM1, UROD, UROS, USB1, USE1, USF1, USF2,
USF3, USHBP1, USP1, USP10, USP11, USP14, USP15, USP16, USP19, USP20, USP21, USP22, USP24, USP25, USP28, USP3, USP32, USP33, USP34, USP36, USP38, USP39, USP4, USP40, USP42,
USP44, USP45, USP46, USP47, USP48, USP49, USP5, USP51, USP6NL, USP7, USP9X, USPL1, UTP11, UTP14A, UTP14C, UTP18, UTP23, UTP25, UTP3, UTP4, UTP6, UTY, UVRAG, UVSSA, UXS1,
UXT, VAC14, VAMP1, VAMP2, VAMP3, VAMP4, VAMP8, VAPA, VARS2, VAT1, VAV1, VAV2, VBP1, VCF1, VCP, VCPIP1, VCPKMT, VDAC1, VDAC2, VDAC3, VEGFA, VEZF1, VEZT, VGLL4, VHL,
VIM, VIPAS39, VIRMA, VMA21, VMA22, VMAC, VMO1, VMP1, VPREB1, VPREB3, VPS11, VPS13A, VPS13B, VPS16, VPS25, VPS26A, VPS26B, VPS26C, VPS28, VPS29, VPS33A, VPS33B, VPS35, VPS35L, VPS36,
VPS37A, VPS39, VPS45, VPS4B, VPS51, VPS52, VPS53, VPS54, VPS72, VRK1, VRK2, VRK3, VSIG10, VTI1A, VTI1B, VWA8, WAC, WAPL, WARS1, WARS2, WAS, WASF1, WASF2, WASHC1, WASHC3,
WASHC4, WASL, WBP1, WBP11, WBP2, WBP4, WDCP, WDFY1, WDFY2, WDFY4, WDHD1, WDPCP, WDR1, WDR11, WDR12, WDR13, WDR18, WDR24, WDR25, WDR26, WDR27, WDR3, WDR33, WDR36, WDR37,
WDR38, WDR41, WDR43, WDR44, WDR45, WDR45B, WDR46, WDR48, WDR5, WDR53, WDR55, WDR5B, WDR6, WDR62, WDR73, WDR74, WDR75, WDR76, WDR77, WDR81, WDR82, WDR83, WDR89, WDR90, WDR91,
WEE1, WFS1, WHAMM, WIPF2, WIPI2, WIZ, WNK1, WNT10B, WNT16, WRAP53, WRAP73, WRN, WRNIP1, WSB1, WSB2, WTAP, WWOX, WWP1, WWP2, WWTR1, XCR1, XIAP, XK, XKR5, XPA,
XPNPEP3, XPO1, XPO4, XPO5, XPO6, XPO7, XPOT, XPR1, XRCC1, XRCC2, XRCC4, XRCC5, XRCC6, XRN1, XRN2, XRRA1, XTBD1, XXYLT1, YAF2, YARS1, YARS2, YBEY, YBX1, YBX3, YDJC,
YEATS2, YEATS4, YES1, YIF1A, YIF1B, YIPF2, YIPF3, YIPF4, YIPF5, YIPF6, YJU2, YKT6, YLPM1, YME1L1, YOD1, YPEL3, YPEL5, YRDC, YTHDC1, YTHDC2, YTHDF2, YTHDF3, YWHAB, YWHAE, YWHAG,
YWHAH, YWHAQ, YY1, ZBED3, ZBED4, ZBED6, ZBP1, ZBTB1, ZBTB10, ZBTB11, ZBTB12, ZBTB14, ZBTB17, ZBTB18, ZBTB2, ZBTB21, ZBTB22, ZBTB24, ZBTB25, ZBTB26, ZBTB3, ZBTB32, ZBTB33, ZBTB34, ZBTB37,
ZBTB38, ZBTB41, ZBTB43, ZBTB44, ZBTB45, ZBTB46, ZBTB48, ZBTB5, ZBTB6, ZBTB7A, ZC2HC1C, ZC3H10, ZC3H11A, ZC3H12C, ZC3H12D, ZC3H14, ZC3H15, ZC3H18, ZC3H4, ZC3H6, ZC3H7A, ZC3H8, ZC3HAV1, ZCCHC13, ZCCHC17,
ZCCHC18, ZCCHC2, ZCCHC4, ZCCHC7, ZCCHC8, ZCCHC9, ZCRB1, ZCWPW1, ZDHHC13, ZDHHC16, ZDHHC17, ZDHHC18, ZDHHC21, ZDHHC3, ZDHHC5, ZDHHC6, ZDHHC7, ZDHHC9, ZEB1, ZEB2, ZER1, ZFAND2A, ZFAND2B, ZFAND3, ZFAND4,
ZFAND5, ZFAT, ZFC3H1, ZFHX3, ZFP1, ZFP3, ZFP36, ZFP36L1, ZFP36L2, ZFP41, ZFP62, ZFP64, ZFP82, ZFP91, ZFPL1, ZFPM1, ZFR, ZFX, ZFYVE16, ZFYVE19, ZFYVE26, ZGPAT, ZGRF1, ZHX1, ZHX2,
ZHX3, ZIC5, ZKSCAN1, ZKSCAN5, ZKSCAN8, ZMAT1, ZMAT3, ZMAT5, ZMIZ1, ZMIZ2, ZMPSTE24, ZMYM1, ZMYM2, ZMYM4, ZMYM5, ZMYM6, ZMYND11, ZMYND12, ZMYND8, ZNF106, ZNF12, ZNF142, ZNF143, ZNF146, ZNF148,
ZNF175, ZNF18, ZNF180, ZNF184, ZNF202, ZNF205, ZNF207, ZNF208, ZNF212, ZNF213, ZNF219, ZNF22, ZNF236, ZNF239, ZNF24, ZNF248, ZNF250, ZNF260, ZNF263, ZNF266, ZNF267, ZNF274, ZNF275, ZNF280B, ZNF280C,
ZNF280D, ZNF281, ZNF282, ZNF292, ZNF296, ZNF3, ZNF317, ZNF319, ZNF32, ZNF322, ZNF324, ZNF335, ZNF341, ZNF346, ZNF362, ZNF367, ZNF382, ZNF383, ZNF384, ZNF394, ZNF395, ZNF397, ZNF398, ZNF407, ZNF408,
ZNF410, ZNF414, ZNF420, ZNF426, ZNF428, ZNF436, ZNF438, ZNF444, ZNF445, ZNF446, ZNF451, ZNF473, ZNF48, ZNF507, ZNF511, ZNF512B, ZNF513, ZNF516, ZNF518A, ZNF519, ZNF524, ZNF526, ZNF563, ZNF565, ZNF566,
ZNF574, ZNF579, ZNF580, ZNF585A, ZNF592, ZNF598, ZNF605, ZNF606, ZNF608, ZNF609, ZNF613, ZNF616, ZNF622, ZNF627, ZNF628, ZNF638, ZNF639, ZNF644, ZNF646, ZNF653, ZNF655, ZNF665, ZNF668, ZNF669, ZNF672,
ZNF676, ZNF687, ZNF689, ZNF703, ZNF706, ZNF717, ZNF726, ZNF729, ZNF740, ZNF746, ZNF761, ZNF764, ZNF768, ZNF770, ZNF771, ZNF777, ZNF780A, ZNF780B, ZNF784, ZNF787, ZNF790, ZNF800, ZNF827, ZNF830, ZNF839,
ZNF865, ZNF878, ZNF91, ZNFX1, ZNHIT1, ZNHIT2, ZNRF2, ZPBP, ZPBP2, ZRANB2, ZRANB3, ZRSR2, ZRSR2P1, ZSCAN10, ZSCAN20, ZSCAN21, ZSCAN26, ZSCAN29, ZSWIM1, ZSWIM3, ZSWIM6, ZSWIM7, ZSWIM8, ZSWIM9, ZUP1,
ZW10, ZWILCH, ZWINT, ZYG11B, ZZEF1, ZZZ3
